GO term: metanephric podocyte differentiation
Species: Gallus gallus
Database: Gene Ontology annotations
Description: The process in which a relatively unspecialized cell acquires specialized features of a metanephric glomerular visceral epithelial cell. A metanephric glomerular visceral epithelial cell is a specialized epithelial cell that contains 'feet' that interdigitate with the 'feet' of other glomerular epithelial cells in the metanephros.
Identifier: GO:0072248
Synonyms: metanephric glomerular visceral epithelial cell differentiation
Parent terms: is a podocyte differentiation; is a metanephric glomerular epithelial cell differentiation
Child terms with annotated genes: metanephric podocyte development (1)
Aspect: biological process
Evidence codes: NAS non-traceable author statement

Genes annotated directly (1):
- FGF2 (fibroblast growth factor 2): involved in, NAS PMID:8200474

Further genes annotated to more specific terms (1):
NPHS2
